Organism: Homo sapiens
Source: Enrichr library Jensen TISSUES
Set type: genes or proteins expressed in a tissue or cell type
Resource: http://tissues.jensenlab.org/

Genes (25):
- ACSF3 (acyl-CoA synthetase family member 3)
- ALDH5A1 (aldehyde dehydrogenase 5 family member A1)
- ANKS1B (ankyrin repeat and sterile alpha motif domain containing 1B)
- ATN1 (atrophin 1)
- BPGM (bisphosphoglycerate mutase)
- CLPB (ClpB family mitochondrial disaggregase)
- DCTD (dCMP deaminase)
- GLUL (glutamate-ammonia ligase)
- H2AP (H2A.P histone)
- HMGA2 (high mobility group AT-hook 2)
- IDH3B (isocitrate dehydrogenase (NAD(+)) 3 non-catalytic subunit beta)
- LRP3 (LDL receptor related protein 3)
- NEGR1 (neuronal growth regulator 1)
- NIFK (nucleolar protein interacting with the FHA domain of MKI67)
- NLRP14 (NLR family pyrin domain containing 14)
- NLRP9 (NLR family pyrin domain containing 9)
- NLRX1 (NLR family member X1)
- NTSR1 (neurotensin receptor 1)
- PHEX (phosphate regulating endopeptidase X-linked)
- PRODH (proline dehydrogenase 1)
- PRPF40A (pre-mRNA processing factor 40A)
- PRPF40B (pre-mRNA processing factor 40B)
- SETD2 (SET domain containing 2, histone lysine methyltransferase)
- SPIN3 (spindlin family member 3)
- SYMPK (symplekin scaffold protein)

Set: Bacteroid
